SP7 (Sp7 transcription factor)
Homo sapiens, ChEA3 tissue library, innate immunity

Content: genes co-expressed with the factor in samples of this tissue

Co-expressed genes (299):
TLX1, SAPCD2, KLRG2, ABC7-42404400C24.1, SOX18, SYT15, RP11-433O3.1, TCF15, LAMC3, CPNE7, MAGEA4, NEFH, ACTL8, GJB6, NPW, KIF26A, COL11A2, CAPN11, EPHA8, GLP1R, KCNG3, SOCS2P1, TIPE3, CTC-360G5.8, IGSF10,
SYP, PFAS, RFLNB, VIT, XKRX, IGF2BP1, SLC30A3, CRABP2, CPNE6, SEMA3G, ACP3, EEF1A1P5, SHE, B4GALNT3, FCRLB, KRT3, RAP1GAP, RHOT1P3, CD226, CICP26, DLX3, EEF2, SELENON, LRRC28, KCNH4,
MEIOB, APOC4-APOC2, ATP2B3, TRAP1, LRPPRC, PACSIN3, RP5-877J2.1, ANKS6, TTLL12, TRIM54, CLCA4, RBPMS2, PTP4A3, MYH14, CCDC182, TIE1, NT5DC2, KRT78, CDH5, GABRA4, MRPL50P2, JAG2, CBS, RP1-317E23.6, RP13-1032I1.10,
RP11-137J7.3, HSPA8, NOP9, STAC2, DNAAF5, RP3-497J21.1, RTN4RL1, DPP3P2, MAGEA5P, STK38L, NPM1P10, KLHL2P1, AQP7P1, NUDT4, FKBP1A, GALNT12, RP11-1012A1.7, DNAJC5G, CLUH, NOC2L, OTUD7B, NDC1, PCDH1, EMILIN3, ANAPC1,
TSLIG3A, TAFA3, NEFHP1, E2F2, LONRF2, CKS1BP3, NDUFA1, RPS2, MYBBP1A, PRRX2, GTF3C1, ABCC4, POLR1A, MPL, PDCD11, SLC25A39P1, APOA1, ALOX5AP, CTC-281F24.5, EIF3C, MYC, EIF4G1, TMEM52, TERT, PPP5C,
MYOZ2, DUXAP9, MLXIPL, FAM47A, AC019185.2, PSME4, RPSAP70, PTGER3, CKMT1B, CLCA3P, CLPX, KRT76, VSTM2L, PRPF8, DUSP7, ATP11A, RP11-831H9.11, SLC7A2, AC139712.2, NPPC, RPL23AP6, FASN, ARHGEF40, OR10H2, SDHDP2,
UCHL5, OR2D3, PAICS, POLR3G, RPL13P, RPL23AP29, DNAAF3, RP11-560B16.5, IPO4, GNRHR2P1, OR7E39P, ODC1, ALDH18A1, HMGN2P15, DHFR, FAM81A, GNPNAT1, ARF3, ST6GALNAC6, IGFN1, RP11-384C12.1, IGF2BP3, CS, C22orf42, UBE2SP1,
CDC25A, NPM1P48, LNP1, PALD1, RPL4, PLEKHF1, SNRPEP4, STIP1, PRAME, ABCB9, ITGA6, PRKCA, DUSP9, HMX3, PROKR2, EPCAM, NOLC1, CASS4, TBKBP1, LDHAP7, VWA8, OR7E47P, SLC16A7, COMMD3-BMI1, MIEF1,
KRT77, IPO7, DDX21, MFSD6, GCN1, RP11-807E13.2, RRP1B, FANCE, RPL14, ATP8A2P2, PRMT5, TRPV1, DIAPH1, MT-ATP6, PA2G4, RCC1, UBAP2L, ATP5F1A, PLK1, MTAP, TRIM28, SLC25A3P1, ERG, HNRNPH1P1, PGA5,
GFOD1, RNF6P1, TSPAN17, RP4-800G7.3, FBXO32, TRIM71, PSME3, GMPS, S100A1, EMX1, MT-ND4, SRP72, ANKRD66, CFAP58, SLCO4C1, ATAD3A, MT-CYB, PTPN7, EIF2AK1, ZNF740, TXNDC17, EIF3E, C1QBP, SPN, SORD,
LL0XNC01-131B10.2, CSE1L, VARS1, SNRPFP1, AHCYL1, ELAVL1, CCAR1, AKR7A3, EIF5A, RP5-1121H13.1, LRRC46, MRPS27, RP11-423H2.1, RAC3, GPD1L, NUP50, CBL, PGAM5, NCAPD3, RPS8, THEM4, CPOX, SLC25A23, UBE4B, ANKRD36B,
EPHA10, RYK, SLC39A7, CHCT1, SDHDP1, CHCHD4, TMEM97, GLDN, TMEM201, CYP2A7, DDB1, PLCB2, SLC51B, NAT10, MBLAC2, FERMT1, RP11-420J11.1, SLC29A1, ST6GALNAC4, EIF2S3, NOP14, GCSHP5, MDH2, MTHFD1L
